Organism: Mus musculus
Source: singleCellBase
Tissue: Heart

Markers, PMID 31201182 (1):
Onecut2

Cell type: Hepatocytes, Heart
Papers: A cellular atlas of Pitx2- dependent cardiac development
